Organism: Rattus norvegicus
Source: Reactome, Enrichment Map gene sets
Note: members projected from human orthologs

Genes (6):
- Cel (carboxyl ester lipase)
- Clps (colipase)
- Lipf (lipase F, gastric type)
- Pnlip (pancreatic lipase)
- Pnliprp1 (pancreatic lipase-related protein 1)
- Pnliprp2 (pancreatic lipase related protein 2)

Pathway: Digestion of dietary lipid
Identifier: 10184927
